Organism: Homo sapiens
Source: Harmonizome dataset GeneRIF Biological Term Annotations
Set type: biological term
Association: gene-biological term associations from literature-supported statements describing functions of genes
Measurement: association by literature curation

Genes (16):
- SLC1A1 (solute carrier family 1 member 1)
- DLGAP3 (DLG associated protein 3)
- UCP2 (uncoupling protein 2)
- REN (renin)
- PKM (pyruvate kinase M1/2)
- HTR3A (5-hydroxytryptamine receptor 3A)
- GAD2 (glutamate decarboxylase 2)
- HTR1B (5-hydroxytryptamine receptor 1B)
- SLC6A4 (solute carrier family 6 member 4)
- SOD2 (superoxide dismutase 2)
- DRD4 (dopamine receptor D4)
- SLC6A3 (solute carrier family 6 member 3)
- COMT (catechol-O-methyltransferase)
- TNF (tumor necrosis factor)
- IL6 (interleukin 6)
- IL2 (interleukin 2)

Set: obsessive
